microRNA set: HS-GAG biosynthesis
Species: Homo sapiens
Database: miEAA, miRPathDB Reactome mature

microRNAs (2):
hsa-miR-654-3p, hsa-miR-190a-5p
